Organism: Homo sapiens
Source: Harmonizome dataset GO Biological Process Annotations
Set type: biological process
Association: gene-biological process associations from curated gene annotations
Measurement: association by literature curation

Genes (10):
ASCL1, BCL11B, FEZF2, GATA2, LHX6, NKX2-1, PAX6, SATB2, TBR1, TFAP2C

Set: forebrain neuron fate commitment
The process in which the developmental fate of a cell becomes restricted such that it will develop into a neuron that resides in the forebrain. (Gene Ontology, GO_0021877)
Link: http://amigo.geneontology.org/amigo/term/GO:0021877
